Macropsychanthus sclerocarpus: curated Gene Ontology annotations
Source: UniProt-GOA
Evidence codes: IDA direct assay

D-glucose binding (molecular function, GO:0005536)
- B3EWJ2 (Lectin alpha chain): enables, IDA PMID:22037666

D-mannose binding (molecular function, GO:0005537)
- B3EWJ2: enables, IDA PMID:22037666

calcium ion binding (molecular function, GO:0005509)
- B3EWJ2: enables, IDA PMID:22037666

manganese ion binding (molecular function, GO:0030145)
- B3EWJ2: enables, IDA PMID:22037666
